# Fazio-Londe disease

Organism: Danio rerio
Source: Alliance of Genome Resources disease annotations
Evidence codes: IEA electronic annotation

A progressive bulbar palsy that is characterized by motor, sensory and cranial neuronopathy and that has material basis in homozygous mutation in the C20ORF54 gene on chromosome 20p13.

Associated genes (1):
- slc52a3-1 (solute carrier family 52 member 3-1): implicated via orthology, IEA based on SLC52A3 (Hsa)

Identifier: DOID:0080632
Synonyms: childhood progressive bulbar palsy; Fazio Londe syndrome; progressive bulbar palsy of childhood; riboflavin transporter deficiency neuronopathy
Parent terms: is a autosomal recessive disease; is a progressive bulbar palsy
